Organism: Homo sapiens
Source: ChEA3, GTEx co-expression library
Content: the 300 genes whose expression follows the factor's most closely across GTEx samples

Co-expressed genes (300):
PROSER1, TET3, ATP6V0A2, CEPT1, CASP2, USP3, ZNF700, RTL8C, AFTPH, ZNF800, ZNF317, DMWD, KDM2B, WDR55, CCDC92, STARD5, ATP7A, BTG1, C3orf52, PLPP6, TUT7, ZNF587B, ALG6, EDEM1, RPS6KB2,
HCP5, SMARCD2, PLEKHF2, PTBP3, TIFA, ZUP1, CDC42BPG, HEATR5B, CNOT2, NBEAL2, CYB561D1, HDGFL3, ERCC5, MOCS2, TAP1, SOBP, N4BP1, DNMBP, POGLUT1, LIPM, GTF3C2, PPP4R3A, SDR42E1, COPS6, PRPF38B,
EID1, PAN3, WDFY2, SH3BP2, TREX1, DGUOK-AS1, RCC2, ZBED4, GPRIN2, ZNF600, TEN1, ANO9, KDM4C, PDCD4, SLC67A2, ZNF598, ZNF217, IFT38, PNPLA1, SYTL1, RASSF7, AGPAT1, IFNLR1, DHX15, SYNGR2,
CCDC186, TFAP4, VAMP8, ABT1, PCF11, BLMH, APH1A, ZBTB7B, OSBPL2, SLC50A1, PNMA1, XPNPEP1, RTL6, EIF3D, BRWD3, DNAAF9, SLC46A2, IL17RE, IRAK4, ZNF468, PSD4, EFNA4, MGME1, PRR14L, XKRX,
MPZL3, EXPH5, ANXA9, FAAH2, ATAD2B, SCYL3, ZDHHC12, POF1B, NVL, RHEB, EML4, SAPCD1, RAB3D, MYCL, TRABD, ADAT2, LINC01619, RPL18A, MAP3K1, APRT, GSDMA, ABCA12, SLC35F2, ZSCAN18, ZNF667-AS1,
FAM13A-AS1, HABP4, ZNF428, VPS35L, FAM110A, VPS33B, MFN1, DDB2, NDN, XRN1, TENT2, ZNF440, ARL2, LINC00882, CAPZA1, IFTAP, TNFAIP8, KLHL18, FAM161B, MDM4, DNAL1, F2RL1, CYP2R1, DDX55, CD2AP,
ANKHD1, ERI3, PTPN2, ACVR1B, CETN2, NUP50, MREG, ENOX1, MPDZ, HDAC3, REL, ZBTB33, GGT6, ELMO3, SRP14, CD44, PSMB8, ASPRV1, TYK2, SERPINB8, AKIP1, XCR1, RNF11, GTPBP3, CZIB,
RNF227, BPIFC, TMPRSS13, SUSD6, ZNF296, MXRA7, NGRN, IFT22, RNF14, HLA-DQB2, PSAPL1, KRT80, AP1G1, VHL, ZNF121, DPP9-AS1, BCAP29, LINS1, ZNF107, SEL1L3, SGCB, CAPN15, RHBDF2, RPS2, MRFAP1,
LIPK, PRKD2, ALOXE3, DEGS2, OTULIN, WFDC5, LY6G6C, ADAT3, ELF1, KRT23, SP6, ZNF358, AP5Z1, EPHB3, NT5C3B, CHD8, CMTM6, CAMSAP3, ZNF853, TP53, C2CD4D, IRF5, SRPK1, ACER1, TRIM25,
TET2, NRAS, NPAT, ATP11B, NLRC5, TMEM8B, LYPD6B, ZNF284, SLC30A7, VPS36, ANKRD22, GCSAM, CRB3, FLG2, LRBA, MAML3, SDR9C7, CHMP4C, AADACL2, GTF2H5, CYTH1, CDCA4, SP1, IFT54, NFKB1,
SNHG1, KRTDAP, CLDN1, IL16, CBLC, ESRP1, SELENOW, TSEN54, FBXL8, TBC1D22A, MACC1, LFNG, ALOX12B, SPTSSB, RUSC2, DNASE1L2, VAV3, TEC, CFAP36, RACK1, FBXW2, RPS19, PLA2G2F, ZBTB24, SINHCAF,
IFFO2, TMEM45A, MARK1, INAVA, TTC39B, FBXL2, UNC93A, SH2D3A, CALML5, GNA12, MED23, ETV3, COX19, TMEM102, DMKN, SERPINA12, WDR91, ZNF726, LGALSL, RIPK1, THEM5, KPLCE, TMEM86A, TCHP, TGM5

Transcription factor: NFE2L3 (NFE2 like bZIP transcription factor 3)
